positive regulation of dephosphorylation
Rattus norvegicus, Gene Ontology annotations

Any process that activates or increases the frequency, rate or extent of removal of phosphate groups from a molecule.

Identifier: GO:0035306
Synonyms: up regulation of dephosphorylation; up-regulation of dephosphorylation; upregulation of dephosphorylation
Parent terms: is a regulation of dephosphorylation; is a positive regulation of phosphate metabolic process
Regulates: positively regulates dephosphorylation
Child terms with annotated genes: positive regulation of phosphatase activity (1)
Aspect: biological process
Evidence codes: IDA direct assay; IEA electronic annotation; IMP mutant phenotype; ISO sequence orthology

Genes annotated directly (4):
- Adora1 (adenosine A1 receptor): involved in, IDA PMID:12234781
- Igbp1 (immunoglobulin binding protein 1): involved in, IEA; ISO
- Ppp2ca (protein phosphatase 2 catalytic subunit alpha): involved in, IMP PMID:16884689; IMP PMID:24265448
- Src (SRC proto-oncogene, non-receptor tyrosine kinase): involved in, ISO

Further genes annotated to more specific terms (1):
Chp2
